# hsa-miR-1270

Organism: Homo sapiens
Source: DIANA-TarBase v9

Targets supported by HITS-CLIP (679):
AAR2, ABCB9, ABCC9, ABHD8, ABI1, ABTB3, ACO2, ACSL4, ACSL6, ACTN2, ACTN4, ACTR8, ADD1, ADGRG1, ADGRL3, ADSL, AFF2, AFF4, AGAP1, AGAP9, AGO4, AHI1, AKAP11, AKAP6, AMOT,
AMPH, ANAPC7, ANK3, ANKRD10, ANKRD13D, ANKRD17, ANKRD50, ANO4, ANP32B, ANXA1, API5, ARCN1, ARHGAP20, ARHGAP32, ARHGAP35, ARID1B, ARL6IP5, ARPC1A, ATG2B, ATIC, ATM, ATP1A1, ATP1A2, ATP2B3, ATP6V0A1,
ATP8A1, ATRAID, ATRN, ATRX, ATXN1, ATXN7, BAG3, BDH1, BLTP1, BMPR2, BPTF, BRAF, BTBD10, BTBD8, BTG3, BTRC, BUD31, C11orf87, C1orf198, C22orf39, C2CD2, CAB39, CACNA1A, CACNA1E, CACNA1S,
CACNA2D1, CACNB1, CACNG7, CADM3, CALU, CAMSAP1, CAMTA1, CAPRIN1, CAT, CCDC106, CCDC50, CCDC6, CCNK, CCSER2, CDC27, CDH2, CDH20, CDH3, CDYL, CELSR2, CENPC, CEP162, CEP170B, CERS5, CHD7,
CHP1, CKB, CKMT1B, CLASP1, CLASP2, CLEC18A, CLOCK, CLSTN3, CLUH, CNOT2, CNOT6, CNOT9, CNPPD1, CNTN1, CNTNAP4, COG1, COPA, COPS4, COQ6, COX15, COX5A, CPA2, CPE, CPTP, CRAMP1,
CSE1L, CSMD1, CSRNP3, CTNND2, CWC22, CXCR4, CXXC5, CYB561D1, CYB5R1, CYB5R3, DAAM1, DAB2IP, DARS1, DCBLD2, DCC, DDAH1, DDHD2, DDX6, DESI2, DIS3L2, DLG2, DLG4, DMXL1, DNAAF2, DNAJB9,
DNAJC13, DNM3, DNMT3A, DPP6, DPYSL2, DPYSL3, DRD1, DUSP16, DVL2, DYNC1I1, DYNC1I2, ECD, ECI1, EFNA3, EIF1B, EIF2B4, EIF4E, EIF4G3, EIF5, ELL2, EMC7, ENG, ENPP5, ENSG00000259529, ENSG00000269590,
ENSG00000284292, ENSG00000284431, ENSG00000285547, ENSG00000285589, ENSG00000285932, ENSG00000286001, ENSG00000287694, EP400, EPAS1, EPHX4, ERC2, ERLEC1, ERO1B, EVI5, EXOC5, FADS2, FAHD2B, FAM117B, FAM120A, FAM149B1, FAM161A, FAM168A, FAM168B, FAM171B, FAM199X,
FAM219A, FAM76A, FARP1, FARSA, FASN, FBXL18, FBXO25, FBXO42, FER, FKBP1C, FLRT3, FLVCR1, FN1, FNDC3B, FOCAD, FOXG1, FRAS1, FUT9, GABBR2, GABRE, GAD1, GALC, GAPVD1, GARRE1, GIT1,
GJB1, GLI3, GLS, GMPS, GNA14, GOLGA7, GOPC, GPM6B, GRAMD2B, GREB1, GRIA3, GRIA4, GRIN2A, GRIN2B, GRM5, GTF2A1, GTF2I, GTF3C1, H2AC6, HDGFL3, HEATR5B, HECTD1, HECTD4, HECW2, HERC1,
HERC3, HIPK1, HIRA, HNRNPA1L2, HNRNPA1L3, HSD17B7, HSF1, HSPA12A, HSPA4, HSPA9, HTT, HUWE1, IGFBP2, IGFBP3, IGSF11, IKZF2, IL17RA, IL6ST, ING3, INTU, IPO9, IREB2, ITPKB, ITPR1, ITPR2,
ITSN2, KALRN, KAT7, KCNA4, KCNJ3, KCNJ6, KCNN2, KCNV1, KCTD2, KDM7A, KHDRBS2, KIF1A, KIF1B, KIF5A, KIF5C, KMT2C, LAPTM5, LARP4B, LEPROT, LGI1, LHX2, LIMCH1, LPCAT2, LRCH1, LRIG2,
LRP1B, LRP8, LRRC28, LRRC39, LRRC40, LRRC7, LRRN3, LSM14A, LZTS1, LZTS3, MACF1, MACROH2A1, MAF, MAGI3, MAP1A, MAP1B, MAP3K1, MAP4, MAP4K5, MAPRE3, MARCHF6, MARCKS, MATR3, MBD5, MBTPS1,
MEGF9, MGA, MICU1, MLLT10, MMP24, MMS19, MON2, MORC2, MOV10, MPRIP, MRPL50, MSL1, MTPN, MYCBP2, MYEF2, MYH10, MYO1F, MYO5A, MYRIP, NARF, NARS1, NBAS, NCAM1, NCAM2, NECTIN3,
NEO1, NFIX, NGDN, NHS, NIN, NKTR, NLGN1, NLGN3, NLK, NMNAT2, NOC2L, NOL4, NOTCH2NLC, NRBF2, NT5DC2, NTM, NTRK2, NUMA1, NWD2, OAT, OGA, OGT, OSBP2, OSBPL11, OSCP1,
PACRGL, PAIP2, PAN3, PANK1, PARP2, PATZ1, PAXIP1, PCDH7, PCDHA1, PCDHA10, PCDHA11, PCDHA12, PCDHA13, PCDHA2, PCDHA3, PCDHA4, PCDHA5, PCDHA6, PCDHA7, PCDHA8, PCDHA9, PCDHAC1, PCDHAC2, PCGF3, PCM1,
PCMT1, PCNP, PCNX4, PDCD6, PDCD6IP, PDGFRB, PDK4, PDPR, PDS5A, PEX1, PEX5L, PFKP, PGAP1, PHC2, PHF12, PHF20L1, PIGQ, PIK3R1, PIP4K2B, PLCB1, PLEC, PLS3, PLXDC2, PLXNA4, PMP2,
PMP22, POLR1B, PPIP5K1, PPM1D, PPM1E, PPP1R16B, PPP2R5A, PPP4C, PPWD1, PRDM2, PREPL, PREX1, PRKDC, PRPF38B, PRPF8, PRXL2A, PSD3, PSEN1, PSMC3, PSMD1, PTBP1, PTBP2, PTK2, PTN, PTPN13,
PTPN4, PTPRD, PTPRG, PTPRK, PTPRO, PURA, PWWP2A, PYGB, RAB11FIP4, RAB3GAP1, RALYL, RANBP6, RAPGEF5, RASAL2, RB1CC1, RBBP5, RBM26, RBM6, REPS2, RFT1, RFTN1, RFXAP, RGMA, RHOA, RIC3,
RIMS2, RNF169, RNF19A, RNF31, RNF34, RNF44, ROCK2, ROGDI, RPN2, RPRD2, RRAGA, RRAS2, RSBN1, RSBN1L, RTCA, RUSF1, SAMD12, SAMD4A, SATB1, SCAF4, SCFD1, SCN1A, SCN2A, SCN4B, SCN8A,
SEC23B, SEL1L, SENP7, SEPTIN10, SEPTIN6, SETD2, SEZ6, SEZ6L, SF3A1, SGK1, SGSM1, SH3GL3, SHANK2, SHC1, SIK2, SIL1, SIPA1L1, SIPA1L3, SIRAL1, SKIDA1, SLC12A4, SLC17A7, SLC1A2, SLC25A5, SLC26A11,
SLC26A2, SLC4A10, SLC4A8, SLC5A3, SLC6A17, SLC7A11, SLC7A8, SLITRK2, SLMAP, SMC5, SMG1, SMG7, SNAP91, SNRNP200, SNRPB2, SNU13, SNX13, SNX16, SNX2, SOX2, SPAG9, SPART, SPECC1L, SPECC1L-ADORA2A, SPHKAP,
SRRM2, SRSF1, SSX2IP, ST8SIA4, ST8SIA5, STAT3, STAT4, STIM1, STK4, STOM, STRN, STRN3, STXBP5L, STYK1, SUGT1, SUZ12, SYNE1, SYNJ1, SYT11, SYT4, SYT5, TANC2, TARS1, TAS2R13, TAX1BP1,
TBC1D9B, TCF4, TEAD1, TECPR2, TENM2, TENM4, TEX2, THADA, THBS1, THOC2, TIPRL, TJP1, TLE3, TLE4, TLN1, TMEM117, TMEM135, TMEM163, TMEM240, TMEM263, TMEM38A, TMEM63B, TMEM87A, TMEM8B, TNPO3,
TNRC6C, TOM1L2, TOMM5, TOMM70, TOPBP1, TP53BP1, TRAF6, TRAF7, TRAPPC8, TRIM33, TRIO, TSC1, TSPYL2, TSR1, TTBK2, TTC1, TTL, TUBGCP6, TUG1, TXNDC15, U2SURP, UBAP2L, UBE2D2, UBE2Q1, UBQLN1,
UBR3, UHRF1, ULK2, UNC80, UPF3A, URB1, URM1, USP32, USP33, USP37, USP47, USP53, USP9Y, UTP11, UXS1, VAMP3, VMP1, VPS13A, VPS39, VWF, WAPL, WASHC5, WDFY3, WDR83OS, WNK1,
XPO4, XPR1, YIPF1, YIPF5, YLPM1, YPEL2, YTHDF3, YWHAB, ZBTB18, ZBTB34, ZC3H11A, ZC3H12C, ZC3H7B, ZCCHC24, ZDHHC12, ZER1, ZFHX2, ZFP91, ZFYVE16, ZFYVE28, ZFYVE9, ZIC5, ZNF18, ZNF536, ZNF592,
ZNF598, ZNF638, ZNF644, ZNF652

Targets supported by HITS-CLIP, PAR-CLIP (56):
AGFG1, ANKRD12, ANKRD52, ASAP1, CAMSAP2, CDC40, CELF1, CILK1, CIZ1, COPB1, CPEB4, CPSF7, CSDE1, DDX17, DLG1, DST, DYRK1A, ECPAS, EPS15, EXOC4, GPI, GSPT1, HIF1A, HMG20A, LCOR,
N4BP2, N4BP2L2, NFAT5, NFIB, NHLRC2, PALLD, PANK4, PDLIM1, PHF3, POGZ, PREP, R3HDM1, RAB5B, RAB8B, RARS1, RORA, SEC31A, SMARCAD1, SNX12, SON, SP3, SPTBN1, TAOK1, TNRC6B, USP42,
VAPB, VTA1, YPEL5, ZBED6, ZBTB26, ZNF664

Targets supported by PAR-CLIP (397):
ABCA3, ABCG1, ABRAXAS2, ACKR3, ADCY7, ADD3, ADNP2, AEBP2, AFG3L2, AFTPH, AHCYL2, AKAP10, AKIRIN1, ALMS1, AMZ2, ANAPC15, ANGEL2, ANKHD1-EIF4EBP3, AP1B1, AP3B1, APPL1, ARHGAP1, ARID1A, ARL5B, ARNT,
ASB7, ASPH, ATAD1, ATF7IP, ATP11B, ATP2B1, ATP5F1A, ATP6V1G1, ATXN7L3B, B4GALT6, BAZ2A, BAZ2B, BCORL1, BHLHE40, BIRC6, BMI1, BNIP3L, BRD10, BRI3, BROX, BTBD3, C3orf38, C5orf15, CAPZA1, CASP3,
CBFB, CCDC88A, CCL22, CCND2, CCNG1, CCNT2, CCT8, CDC123, CDC23, CDC42SE2, CDC73, CDCA7, CDK19, CDS2, CEP350, CGGBP1, CIDEB, CLEC16A, CLN6, COG3, COG8, COMMD9, CSNK1G1, CTNNB1, CUX1,
DCP1A, DCUN1D3, DDX3X, DDX47, DIS3, DNAJC7, DUSP10, E2F3, EEF2, EFCAB6, EHD4, ELF1, ELL, EML4, EMP3, EMSY, ENSG00000204422, EPM2AIP1, ERC1, ERH, ESR1, ETS1, EVC, EXOC3, EXOSC10,
EYA3, FAM107B, FAM222B, FBN1, FBXO28, FBXW7, FKBP4, FKTN, FMNL3, FNBP4, FOXJ3, FOXO1, FOXP1, FRS2, FUBP3, GAA, GAS2L1, GBA2, GDI1, GGPS1, GLCCI1, GLTP, GNPDA2, GOLM2, GRK3,
GSTK1, GTPBP10, H2AC8, H6PD, HASPIN, HELZ, HIBCH, HIC1, HJURP, HP1BP3, HPSE2, HSPH1, HUNK, IFI44L, IMPDH2, INIP, IRF5, IRF8, JARID2, JMJD1C, JMY, KATNBL1, KCNN4, KDM2A, KDM4C,
KDM5B, KHSRP, KIAA0040, KIF18B, KIF5B, KLF13, KLHL11, KLHL13, KMT2E, LAG3, LDAH, LIG3, LIMA1, LITAF, LLPH, LMNB1, LNPEP, LPXN, LRIF1, LRP12, LRRC41, LRRCC1, MANSC1, MAP3K4, MAP7D2,
MAPKAP1, MAPKAPK2, MAT2A, MBNL2, MCC, MCCC2, MCMBP, MED13L, MEX3C, MKNK2, MLXIP, MOB1A, MOB3C, MOSMO, MPLKIP, MRPL3, MRPL42, MRPL51, MRTFB, MT-ND1, MTF2, MTMR2, MTPAP, MTR, MXD1,
NAGK, NCBP3, NCOA2, NDC1, NDFIP2, NDRG1, NDUFB11, NDUFB9, NFIA, NISCH, NOC3L, NOCT, NOTCH2, NQO1, NR1D2, NR2C2, NR3C1, NR4A3, NRM, NSD1, NUFIP2, NUP153, NUP155, OAS2, OMA1,
OSER1, OST4, PACS1, PARP8, PATL1, PCDH10, PCDH9, PDE7A, PDLIM5, PEDS1-UBE2V1, PELI1, PHC3, PHLPP2, PI4KB, PIAS1, PICALM, PIGF, PKM, PNISR, POLK, POLR1A, PPP1R37, PPP1R3B, PPP2R1A, PPP3CA,
PPTC7, PRIM1, PRKAB2, PRKCB, PROSER1, PRRC2C, PSMB7, PSMC5, PSMD2, PSME3, PTOV1, PTPRC, PTRH1, PUM2, PUS7, RAB8A, RABGAP1, RABGAP1L, RAC1, RAD21, RAPGEF2, RAVER2, RBL2, RBSN, RDX,
REL, RHBDF2, RIF1, RMC1, RNF26, RNF38, RORB, RPN1, RPP14, RPTOR, RSF1, S100A11, SAMTOR, SCAMP2, SEC22A, SEC24D, SEC61A1, SECISBP2L, SENP5, SEPTIN9, SERINC3, SERTAD2, SETD7, SF3B3, SKAP2,
SLAIN2, SLC16A6, SLC25A16, SLC25A3, SLC38A12, SLC7A7, SMG6, SNX18, SOAT1, SPCS3, SPRED2, SRP72, SRP9, SSNA1, STAG1, STAMBP, STARD4, STAU1, SUB1, SUPT6H, SYT14, SYT3, TASOR2, TBC1D14, TBCK,
TBL1XR1, TCEA1, TES, TET2, TET3, TGOLN2, THOC5, TINF2, TLNRD1, TMCC3, TMEM181, TMEM192, TMEM70, TMPO, TNFSF14, TNIK, TNIP1, TNPO1, TNRC6A, TOB2, TPD52, TRAM1, TRIM66, TRIP12, TRRAP,
TRUB1, TSC22D2, TSC22D3, TSN, TTC9, TUSC2, UBA3, UBAP2, UBE2E2, UBE2G1, UBE2L6, UBE2V2, UBN2, UHMK1, USF3, USP31, VAV2, VCF1, VCPKMT, VEZF1, VPS13C, VPS35, WARS1, WDR36, WDR45B,
WHAMM, XPNPEP1, XPO1, YME1L1, YWHAE, ZBED4, ZBTB20, ZBTB37, ZBTB6, ZC2HC1A, ZFP36L1, ZFP36L2, ZFR, ZFX, ZKSCAN1, ZMYM3, ZMYND11, ZNF275, ZNF532, ZNF548, ZNF708, ZNF716
